FERRY3 (Homo sapiens): relations recorded in MSigDB transcription factor motif sets

FERRY3 has its expression controlled by HNF1A; IL10; IRF1; IRF8; MEIS1; REPIN1; STAT1; STAT2; TGIF1; ZEB1.